Organism: Dictyostelium discoideum
Source: Gene Ontology annotations
Aspect: molecular function
Evidence codes: IBA biological aspect of ancestor; IEA electronic annotation; ISS sequence or structural similarity

Genes annotated directly (1):
- purC/E: enables, IEA; ISS; IBA

GO term: phosphoribosylaminoimidazole carboxylase activity
Catalysis of the reaction: 5-amino-1-(5-phospho-D-ribosyl)imidazole-4-carboxylate + 2 H+ = 5-amino-1-(5-phospho-D-ribosyl)imidazole + CO2.
Identifier: GO:0004638
Parent terms: is a carboxy-lyase activity
